Medag
Mus musculus, miEAA, miRTarBase mature

microRNAs (4):
mmu-miR-3473c mmu-miR-883b-3p mmu-miR-883a-3p mmu-miR-883a-5p
